Dd6 neuroblast
Drosophila melanogaster, Alliance of Genome Resources curated wild-type expression

Neuroblast 6 of the dorsal deutocerebrum. It displays serial homology to NB3-3 (Urbach et al., 2016). It delaminates in late embryonic stage 9 (Urbach et al., 2016).

Identifier: FBbt:00005952
Parent terms: is a dorsal deutocerebral neuroblast

Genes expressed here (1):
- tll (tailless): (embryonic stage 10, in situ reporter) PMID:12835380; (embryonic stage 9, in situ reporter) PMID:12835380; 1 more
